Organism: Homo sapiens
Source: ChEA3 tissue library, all tissues
Content: genes co-expressed with the factor in samples of this tissue

Co-expressed genes (300):
SAA3P, ZNF221, RP11-113K21.1, HMGB3P4, RP11-101E5.7, MCM6, TPM3P4, MLLT10, IPO9, ZBTB48, LNPEP, ARMH4, TMCC1, BTRC, SPECC1L, MORF4L1P1, SOX5, ABITRAM, SAP130, BLTP1, AC005517.3, SYNE2, RP11-632C17__A.1, ZNF236, CLCN6,
C1QL2, ZNF605, ATM, ZNF586, TIMELESS, MRGBP, RAB3IP, MAP2, CHKB, DEFB122, EXO5, DTX4, RSRC1, EZH1, TUT4, COL4A6, RGS12, ADAM21P1, CEP95, ZNF354A, PSMC5, AC006042.8, RP11-454L9.2, AP5M1, OXSR1,
FRYL, CRHR2, KMT2A, RP11-456J20.1, GIN1, ZWINT, SAYSD1, ZNF658B, TMX3, PTPRM, KAT6A, RP3-468K18.5, PDE8A, POM121L4P, RBL2, CAMK4, SOX11, GVINP1, TRIM26, IGBP1P3, THAP5P1, TIA1, ATP5PBP1, MACF1, AADAT,
OBSCN-AS1, SF3B1, TULP3, CREB1, CNTNAP3B, TAS2R20, FZD3, CSRNP3, CRLF3, DYRK2, ETS1, ZIM2, PTPRD, RP11-705C15.2, CLLU1-AS1, TCF7, VPS13A, ANKRD44, ARID1A, VCAN, RP11-211N8.6, FAT3, ZNF658, TOP2B, CGGBP1,
RP11-486B10.4, SBK1, TNKS, ZNF704, CELF2, RUFY3, PRR14L, UBASH3A, ZNF224, DDX6, KANSL1, RP11-374M1.10, CEP170, BCL11B, KIF21B, DBNL, HERC1, PTPRC, CLASP2, ZNF551, CTB-133G6.1, OGA, AC138035.3, ATF7IP, CAPS2,
EPC1, C9orf72, KIF1B, GIMAP3P, RBBP6, ST8SIA2, STK4, CRTC3, CYFIP2, ZNF577, KMT2E, RP11-1036E20.7, GALNTL5, GINS4, WDFY2, SETBP1, DDX17, GNG2, THEMIS, YEATS4, SLFN5, RIPOR2, EZH2, NOVA1, SATB1,
GANC, TNPO1P3, AKAP13, MTATP6P15, FAM120C, PCM1, CYLD, ENO1P2, ZAP70, HELZ, RPL13AP6, USP47, BIRC6, MARF1, INPP4A, PIK3IP1, IKZF1, RPS15AP10, ZBTB37, CROCCP2, AC074141.1, ZNF226, CA5BP1, MYCBP2, CAMSAP1,
ANO4, DOCK10, AGPAT4, STON1-GTF2A1L, RAPGEF6, PCNX1, CEP97, ITK, RDH10, PRDM2, CCDC88C, APC, DGKA, NLRC5, KIDINS220, RORA, PRKCH, SMCHD1, VPS13B, NLRP1, SYT6, VPS13C, ARID1B, AC013264.1, TTC3,
RANBP17, NCAM1, SLFN12L, TNRC6B, ANKRD17, SFSWAP, KIF21A, RP11-549L6.2, ACTG1P23, ADGRL3, SYNE1, ELMO2P1, REV3L, CD247, NKAIN1, FYN, CD6, IKZF3, ZNF91, DOCK11, MBD5, RPL21P54, NIN, RBM33, SRGAP3,
PAXBP1, AKAP6, FAT4, ZNF37A, KRT18P31, ANKRD12, CD28, NKTR, SSH2, RPSAP51, USP15, NREP, FSIP2, BIVM, IPCEF1, NLRC3, TRIB2, SACS, SPOCK2, PDE3B, ZNF451, PAG1, UTRN, DACH1, TGM5,
TASOR, SYNRG, FUT9, MTCO3P15, SCN3A, EIF4ENIF1, RASA3, CHD7, RP11-576C12.1, FRY, BOD1L1, DCX, EXOC4, ZNF528, SMG1, ZNF37BP, ODF2L, TAOK1, CPLANE1, ZBTB41, FAM13C, PKIA, TMEM260, PHIP, CDH7,
TMEM87B, IL7R, ATAD2B, ADD3, STOX2, CHD9, CLASP1, TET2, MARCKS, ZSCAN30, FCMR, DIRC3, PTPN4, DPYSL2, XRN1, DCLK1, TUBA1A, RP11-455G16.1, PRELID2, EVL, CD5, RGPD1, RAB11FIP2, RESF1, KIAA0825

Transcription factor: KLF12 (KLF transcription factor 12)
